Organism: Schizosaccharomyces pombe
Source: PomBase single-locus phenotype annotations

Genes whose perturbation gives this phenotype (3):
- clr4 (histone lysine H3-K9 methyltransferase (Suv39) Clr4): clr4delta (deletion, cell growth assay) PMID:36200823
- ies6 (Ino80 complex subunit Les6): ies6delta (deletion, Chromatin immunoprecipitation experiment) PMID:28904333
- snf21 (RSC-type complex ATPase Snf21): snf21-36 (amino_acid_mutation, Not assayed or wild type, cell growth assay) PMID:36200823

Phenotype: normal spatial extent of CENP-A containing nucleosome assembly
A cellular process phenotype observed in the vegetative growth phase of the life cycle in which nucleosomes containing the histone H3 variant CenH3 (also called CENP-A; Cnp1 in S. pombe) are assembled over a normal (i.e. indistinguishable from wild type) portion of the centromeric region of the chromosome. CENP-A-containing nucleosomes are assembled into chromatin around centromeres, encompassing the central core and centromeric inner repeat regions.
Identifier: FYPO:0006842
Synonyms: normal spatial extent of CENP-A containing nucleosome assembly at centromere; normal spatial extent of CENP-A containing nucleosome assembly during vegetative growth; normal spatial extent of centromere-specific histone exchange; normal spatial extent of centromere-specific nucleosome assembly; normal spatial extent of centromeric DNA replication-independent nucleosome assembly; normal spatial extent of DNA replication-independent nucleosome assembly at centromere
Parent terms: is a normal cellular process during vegetative growth
